tyrosyl-DNA phosphodiesterase activity
Xenopus tropicalis, Gene Ontology annotations

Catalysis of the hydrolysis of phosphotyrosyl groups formed as covalent intermediates (in DNA backbone breakage) between a DNA topoisomerase and DNA.

Identifier: GO:0070259
Parent terms: is a phosphoric diester hydrolase activity; is a catalytic activity, acting on DNA
Child terms with annotated genes: 3'-tyrosyl-DNA phosphodiesterase activity (1)
Aspect: molecular function
Evidence codes: IEA electronic annotation

Genes annotated directly (1):
- tdp2 (tyrosyl-DNA phosphodiesterase 2): enables, IEA

Further genes annotated to more specific terms (1):
tdp1
